Organism: Homo sapiens
Source: miEAA, miRPathDB Reactome mature

microRNAs (10):
- hsa-miR-365a-3p
- hsa-miR-488-3p
- hsa-miR-6716-5p
- hsa-miR-6730-5p
- hsa-miR-4295
- hsa-miR-100-5p
- hsa-miR-3666
- hsa-miR-653-5p
- hsa-miR-3126-3p
- hsa-miR-301b-3p

microRNA set: APC/C:Cdc20 mediated degradation of Cyclin B
